# GRK7 (G protein-coupled receptor kinase 7)

Organism: Homo sapiens
Source: KEA3, The Kinase Library library
Content: substrates predicted from peptide-array kinase motifs

Predicted substrates (691):
AATF ABCA2 ABCC2 ACACA ACACB ACBD5 ACIN1 ACTR6 ADNP ADPRS AFTPH AGGF1 AHNAK2 AKAP13 AKT1 ALKBH5 ALMS1 ALPK3 ANAPC1 ANK2 ANKHD1 ANKLE2 ANKRD13D ANP32A ANTXR1
ANXA5 AP3D1 AREL1 ARFGEF3 ARHGAP17 ARHGAP31 ARHGAP45 ARHGEF11 ARHGEF18 ARHGEF2 ARID3A ARID4A ARID4B ARMCX3 ATG2B ATG9A ATOSB ATRX ATXN2 ATXN7 BABAM1 BASP1 BAZ1B BCCIP BCL2L13
BCL6 BECN1 BIN2 BIVM-ERCC5 BLM BMS1 BOD1L1 BRCA1 BRF1 BRIP1 BRMS1 BSN BYSL BZW1 BZW2 CA9 CABIN1 CACNA1S CALR CAMSAP2 CAMSAP3 CANX CASP8AP2 CASP9 CAST
CBX1 CC2D1A CCAR1 CCDC82 CCDC88B CCDC97 CCNB2 CCND2 CCNF CD320 CDC34 CDC42EP1 CDC42EP4 CDC5L CDCA7L CDCP1 CDK12 CDS2 CDYL CEBPZ CELSR1 CENPF CENPH CEP120 CEP350
CEP57 CEP72 CERS2 CETN2 CFAP410 CHD3 CHD4 CHD7 CHD8 CHD9 CIC CIRSR CLASP1 CLGN CLIC1 CLK3 CLPX CLSPN CNOT12 COBLL1 COIL COPA CPLX1 CPSF2 CPSF3
CRAMP1 CREB1 CTDP1 CTPS2 CUX1 CWF19L2 CXXC1 CYFIP1 CYLD DCAF8 DCLK1 DDX18 DDX21 DDX27 DDX50 DEK DENND2B DENND4C DHX16 DHX34 DIABLO DIDO1 DIS3L2 DMTN DMWD
DNAJC2 DNAJC21 DNTTIP2 DPF2 DTD1 DYNC2I1 E2F8 EEF1AKMT3 EEF1B2 EHD2 EIF1AD EIF2S2 EIF3B EIF3C EIF3CL EIF4G2 EIF5 EIF5B EIPR1 EMG1 ENTR1 EP300 EP400 EPB41 EPB41L1
EPB41L2 ERCC5 ERCC6 ERCC6L ERCC6L2 ERI1 ERICH4 ESCO1 ESF1 EVI5 FAM120A FAM13A FAM161A FAM169A FAM234B FANCD2 FANCM FARP1 FASN FBP2 FBRSL1 FBXO31 FBXO9 FBXW9 FERMT2
FLCN FLYWCH1 FLYWCH2 FMN2 FNBP1 FNBP1L FNBP4 FOXN3 FRA10AC1 FRMD3 FRYL FSTL3 FTO FXR2 FYB1 G3BP1 G3BP2 GAK GAP43 GCFC2 GCOM1 GCSAML GET4 GNAI3 GNL2
GOLGA4 GOLIM4 GPALPP1 GPAM GPATCH4 GPATCH8 GPRASP2 GPS1 GRWD1 GSE1 GSPT1 GTF2F1 GTF3C1 GTF3C3 HAUS7 HCK HDAC2 HDAC5 HDAC6 HDGFL3 HECTD1 HEMGN HINT1 HIRIP3 HIVEP1
HMGCS1 HNRNPUL2 HP1BP3 HPS5 HRC HS1BP3 HSF1 HSP90AA1 HSP90AB1 HSP90B1 HTATSF1 HUWE1 IFNAR2 IFT38 IGF2R IGFBP3 IKBKB IKZF2 ILF2 ILF3 INF2 INPPL1 INTS1 IRAG1 IRAG2
IRAK4 IRS1 IRS2 IRS4 IRX2 IRX5 IWS1 JCAD JMY JRKL KDM1A KDM2A KDM2B KIAA0232 KIAA0586 KIAA1143 KIDINS220 KIF21B KIZ KLC1 KLC2 KLHDC4 KMT2A KMT2B KMT2D
KRI1 KSR1 LAP3 LCK LCP2 LEO1 LIG1 LIMA1 LIN37 LMTK2 LPIN2 LRATD2 LRRC66 LRRFIP1 LRRFIP2 LTV1 LYN MADD MAGED4 MAGED4B MAK16 MAP1A MAP1B MAP2 MAP3K4
MAP4 MAP4K1 MAPKBP1 MBLAC1 MCM3 MDM2 MDN1 MECP2 MEIS2 MFAP1 MGA MGRN1 MIER1 MIER3 MIS18BP1 MLLT3 MLPH MLXIP MPHOSPH10 MRPL1 MSANTD4 MSH6 MSL1 MTRES1 MYBBP1A
MYBL2 MYH1 MYH11 MYH13 MYH2 MYH3 MYH4 MYH7 MYH8 MYH9 MYO18A N4BP2 NAP1L4 NASP NCOR2 NDUFC2 NEBL NEFL NEFM NEK1 NEK3 NELFE NES NFKBIL1 NGRN
NIPBL NKAP NKX2-2 NOA1 NOB1 NOL12 NOL8 NOLC1 NOM1 NOP2 NOP58 NPHP1 NPM1 NPM3 NR3C2 NRBP2 NRCAM NRSN2 NSD2 NUCKS1 NUCLEOLIN NUFIP2 NUPR1 NXF1 OCRL
OGFR OPTN OSBPL10 OSBPL5 OSBPL8 PABPC4 PAF1 PALM2AKAP2 PAM PAXBP1 PBK PBRM1 PCGF6 PCM1 PCNA PCNP PCNT PDAP1 PDCL PDE4D PDS5B PDXDC1 PDZD4 PELO PELP1
PEX14 PEX19 PGBD3 PGRMC1 PHAX PHF14 PHF6 PHIP PITX1 PJA2 PLEKHF1 PLEKHF2 PLEKHG1 PLEKHG6 PLEKHM1 PLIN2 PNISR PNN POLE3 POLR1A POLR1F POLR2M POLR3G POP5 PPIP5K2
PPP1R15B PPP1R1B PPP1R3G PRAG1 PRAM1 PRDM16 PRDM4 PRIMPOL PRKAR2A PRKCB PRKD3 PRKDC PRMT6 PRPF3 PRPF38A PRR3 PSEN2 PSME4 PTDSS1 PURB PWP1 QSER1 RABGAP1L RAD21 RAD23A
RAD9A RANBP2 RANBP3 RAPH1 RB1 RBBP6 RBM20 RBM25 RBM33 RBM8A RBPJ RBPMS RCOR1 RCSD1 REEP3 RERE RETREG3 REV3L RFX3 RILP RIOK3 RNF213 RNF214 RNF34 RPL22L1
RPS6KB2 RREB1 RSPH1 RWDD4 SAFB SAFB2 SALL2 SAMD11 SAMD14 SBF2 SCAF11 SCN2B SCRIB SCYL1 SEC62 SEC63 SELENBP1 SEMA4D SENP6 SERPINC1 SET SETD1A SETD1B SETD7 SF3A1
SF3B2 SH2D3A SHOX SHPRH SHROOM3 SHTN1 SKI SLA SLC19A3 SLC27A3 SLC38A12 SLC45A4 SLC4A2 SLC6A15 SLC71A2 SLC9A5 SLF2 SLU7 SMARCA2 SMARCA4 SMARCAD1 SMARCC1 SMIM13 SMTNL2 SNCB
SON SORBS1 SOX10 SOX13 SPAG1 SPECC1L SPIRE1 SPTBN2 SRCAP SRRM1 SRRM3 SRRT SST STIM1 STIMATE STIMATE-MUSTN1 STK26 STK3 STK4 STMN1 STRIP1 STRN4 STT3B SUCLG2 SYNE2
SZT2 TACC1 TADA3 TAF4 TANK TAOK3 TBC1D24 TCEAL2 TCEAL3 TCEAL4 TCEAL5 TCOF1 TDP1 TECR TET1 TFRC TGS1 THOC5 THRAP3 THUMPD3 TJP1 TMEM115 TMEM132D TMEM263 TMEM51
TMEM94 TMPO TMX1 TMX4 TNNC2 TNPO2 TOP2A TOP2B TOR1AIP2 TP53BP1 TPR TRERF1 TRIM36 TRIM56 TRIP12 TRIP4 TRPM7 TRRAP TSEN15 TSG101 TTC4 TTC7A TTF1 TTN TUBB3
TYSND1 U2SURP UBA1 UBE2O UBE2R2 UBR4 UBR5 UBTF UCKL1 USO1 USP10 USP15 USP16 USP20 USP39 UTP18 UTP20 UVSSA VCP VHL VPS35L VRK3 WAPL WASF2 WBP11
WDR43 WDR44 WDR55 WDR62 WWC2 XPC XRCC1 XRN2 YARS1 YBX3 ZBTB21 ZBTB35 ZC3H18 ZC3H7B ZC3H8 ZCCHC2 ZCCHC8 ZCRB1 ZDBF2 ZEB1 ZEB2 ZFC3H1 ZFYVE27 ZNF148 ZNF184
ZNF217 ZNF292 ZNF316 ZNF35 ZNF511 ZNF511-PRAP1 ZNF579 ZNF592 ZNF622 ZNF638 ZNF641 ZNF652 ZNF697 ZNF704 ZNF740 ZRANB2
